microRNA set: positive regulation of anterior head development (GO:2000744)
Species: Mus musculus
Database: miEAA, GO Annotations indirect mature

microRNAs (3):
- mmu-miR-129-5p
- mmu-miR-149-5p
- mmu-miR-30e-5p
